Disease: combined oxidative phosphorylation deficiency 57
Species: Homo sapiens
Database: Alliance of Genome Resources disease annotations
Description: A combined oxidative phosphorylation deficiency that has material basis in compound heterozygous or homozygous mutation in the CRLS1 gene on chromosome 20p12.
Identifier: DOID:0070430
Synonyms: COXPD57
Parent terms: is a autosomal recessive disease; is a combined oxidative phosphorylation deficiency
Evidence codes: IAGP association of genotype and phenotype

Associated genes (1):
- CRLS1 (cardiolipin synthase 1): implicated, IAGP
